Organism: Homo sapiens
Source: Enrichr library PhenGenI Association 2021
Set type: genes mapped to variants associated with a trait
Resource: https://www.ncbi.nlm.nih.gov/gap/phegeni

Genes (285):
FOXL1, ITPRID2, RPL31P31, LRRC72, MIR548AD, MIR3660, NMUR2, CDH13, TAC1, LINC01206, HMGN2P2, KCNQ3, JAKMIP2-AS1, RPS20P23, MAP3K4, CTNNA3, SLC39A1, ACCSL, ZNF684, STYK1, THSD4, TTC8, LOC101929521, DNER, SGCD,
CYCSP30, SLC22A1, ALCAM, ARHGAP28, PKIB, PTPRN2, SORCS2, ADD2, ZFC3H1, RPS17P2, NRXN1, GM2AP2, RPL3P4, CRB2, SLC22A3, RPS14P10, MIR8054, MTND4P13, KCNK13, MAP3K7, RNF43, RPS4XP8, CCDC179, RPL39P8, RPL39P10,
RNA5SP156, ZNF385D, CSMD1, RPL29P32, ARX, SNX10, MIR4643, PAX3, MLANA, ARID1B, PRKG1, CPNE4, MIR4466, RNU7-51P, MIR924HG, SCGB2B3P, IGF2R, ZNF181, MIR8060, EPHA8, ATXN1, BCL11B, ADAMTS9, LOC101927998, RPS14P8,
PPP1R3A, LINC01387, SORCS1, IRS1, ZNF599, YBX1P6, HPRT1P2, SLC24A2, SMIM30, SLC27A3, RPL21P69, SLC25A5P2, NME8, TAFA3, CRIM1, CHRM3, PGBD3P2, FNDC1, DSCAM, IGSF11, FOXQ1, PCP4, FEZ2, RPS4XP11, FDPSP1,
HSPA9P1, PTK2B, FUBP3, SYTL3, PSMC1P12, RPP40P1, DAZL, MAS1, SEPTIN9, MIR4425, RNA5SP267, DCLK1, LPAL2, CCDC71L, ISM1, WASF1, TMEM248P1, ANKRD60, STRBP, SLC22A2, HUS1B, PID1, CNTN5, SNORD3P3, EIF4BP4,
LINC02901, METTL8, GPR6, TRIM42, NAMPT, CYP8B1, MBD2, RPL12P40, YIPF5, SMARCE1P4, MYL12B, MTRNR2L12, GLI2, SLC44A3, CPNE8, RPL36AP20, RNU7-22P, AGPAT4-IT1, PLA2G4A, IMMP2L, AARS2, LINC02393, CYP2B7P, MIR6737, AGPAT4,
MCPH1, CNKSR3, HMHB1, DPP6, PACRG-AS1, TLK1, NAV2, MKNK2, PALM2AKAP2, GTF2F2P2, CTNND2, PCAT5, ATP6V1G1P7, RPL21P17, EXOC5, VRK2, CASC15, ASS1, ZNF302, RPL7AP40, HSPE1P20, SEPTIN2P1, SERAC1, MTND3P4, CEP128,
PTPRD, GATAD2B, NEUROD1, LOC102724087, NTM, PLAAT3, DLGAP2, KDM4C, SDC2, SNAP25-AS1, RPL23AP39, C11orf96, MYL6P3, RBM48P1, PRPH, RPL23AP28, SCARNA27, FLVCR2, SYNJ2, LOC102724253, SYNE3, BTBD2, PRKN, ASXL3, SOX2,
TAGAP, PTP4A2, NOVA2, HMGB1P46, SEC63P2, LOC101928923, HSP90AB2P, TMEM242, SLC35B3, RBMS3, LPA, RPL7P45, ABRA, CYCSP53, CSMD2, DCHS2, KIF14, ACTR3B, RPL39P30, BOK, TUBA1C, VIT, TRA-AGC15-1, PLCL2, RPL3P3,
RPL23P5, PTMAP8, BOK-AS1, SLC9A9, CFAP299, AK4P4, RPL23AP68, NFIB, GRHL1, RPS26P6, IL1RAP, KCTD16, RNA5SP56, LOC100506403, YTHDC2, ARL2BPP7, LINC00445, PLG, ATOH1, CDRT15P1, CXXC5, TSHR, EIF2S2P7, RPS15AP22, NDE1P1,
SALL4P6, FLJ36777, ANGPT2, TMEM92, SOSTDC1, MIR6731, ZNF703, MACROD2, RNA5SP225, LOC646241, RSPH3, KCNN2, NMTRV-TAC1-1, MIR548H3, CETN3, GPM6A, PRICKLE2-AS3, TOX, ENDOD1, MIR573, DSCAML1, KHDRBS1, MTND5P17, SNX9, KIAA0087,
GOLGA5, FHIT, ZNF286B, AGBL1, RPL31P59, MACROD2-AS1, HMGB3P15, PPARGC1A, MIR7160, CACNA2D3

Gene set: Lipoprotein(a)
